Organism: Homo sapiens
Source: Enrichr library Rare Diseases GeneRIF ARCHS4 Predictions
Set type: genes associated with a disease
Resource: https://www.ncbi.nlm.nih.gov/gene/about-generif

Genes (200):
STRN4, SEMA3F, PARD3, ABL1, PDIA4, AC009336.19, LONP1, GCN1, EHD2, DAPK3, NID1, ADCY6, CNOT12, QARS, CDK16, CACNA1H, LEP, LRRC59, GPIHBP1, PNMA5, RP11-343C2.10, SERPINF1, HSPA12B, GPAM, MTA1,
HOXD1, EIF3B, CLUH, NUMA1, TEAD4, LTBP4, PC, HNRNPUL1, SLC39A7, RPL29, SLC12A4, LAMA5, KDM5C, PTBP1, LAMB1, CERS2, RPL8, SACK1H, FGFRL1, KANK4, CDC42EP1, CRTAP, NDST1, TNS2, PRPF8,
CIDEC, COL5A2, KDELR1, MEOX2, TMTC2, TRIM28, PKDCC, CDC42BPB, PRRC2A, ERGIC1, PNPLA2, LAMC1, LMNB2, SH3D19, ICMT, DAG1, U2AF2, SCN4B, NME2, YAP1, PCNX3, HDGF, ADIPOQ, SHC1, MARVELD1,
AHCY, TSPAN9, TGFB2, LZTS2, PCOLCE2, ADH1B, COL18A1, DVL1, FZD4, MOGS, UBA1, TSKU, SLC4A2, CHRDL1, ACTN4, DOCK6, EEF2, DPT, SEC16A, GPD1, SMG5, FKBP10, TRAF7, PPP1R14B, CD151,
BCAM, RRAS, TEAD2, BLTP2, LAMB2, HOXD4, LRP5, INPPL1, ADIRF, BAG6, INTS1, NELFB, SND1, AGPAT2, SIX1, ADGRA3, SEMA3G, PLXNB2, WNT11, TNFRSF19, SERPINH1, FSTL3, AKT1, COL5A1, RARG,
EPHA2, MEOX1, ECM2, LIPE, EMILIN3, NPR1, ISOC2, RRBP1, POFUT1, CUL7, EPHB4, APH1A, ITPR3, VARS1, TINAGL1, RHBDF1, PHB2, AMOTL1, RPL12, GIPC1, ERF, SURF4, INF2, FZD1, FBLN2,
P4HB, NR2F2, NFE2L1, BCAR1, TBX18, PLIN1, GPX4, PTK7, AQP7, EFNB1, ANKRD52, GANAB, DKK2, MCAM, NHERF2, FAM120A, TRARG1, COL16A1, EDNRA, SOSTDC1, RPS17, CDC50B, SNX33, KIF1C, JAG2,
ADAM15, MBTPS1, HDLBP, RPL7A, CAPNS1, CTNNA1, PTPRF, SEC61A1, SLC25A10, SLC7A5, CTAG2, SLC2A4RG, ESYT1, RAD23B, SIX5, BOK, NFATC4, HOXD9, MYO1C, HOXD10, POU4F2, PXDN, ECEL1, PIEZO1, EIF4G1

Gene set: Segmentation syndrome 1
